# Hereditary Sideroblastic Anemia

Organism: Homo sapiens
Source: Harmonizome dataset DisGeNET Gene-Disease Associations
Set type: disease
Association: gene-disease associations curated from genetic association studies
Measurement: genetic association by data aggregation from genome-wide association and other genetic association studies

Genes (9):
HSPA4 FECH TRNT1 SLC25A38 QRSL1 SF3B1 FBN2 GLRX5 ALAS2

Link: https://www.disgenet.org/browser/0/1/0/C0221018
